Organism: Homo sapiens
Source: Enrichr library Orphanet Augmented 2021
Set type: genes associated with a disease
Resource: http://www.orphadata.org/

Genes (101):
REV3L, ZMYM2, RAB3GAP2, SCAI, PHIP, ZDHHC17, LRIG2, ZSCAN30, CCDC169, USP33, TBC1D32, USP34, DMXL1, ZNF451, ERCC6L2, CPLANE1, RIF1, ZNF483, CEP295, CARF, PUS7L, MKLN1, HOOK3, TBCK, PIKFYVE,
MGA, AGO3, CCDC171, UBR1, KIAA0586, PPIP5K2, PTBP2, ZNF678, ASB3, UBXN7, TTBK2, PCNX4, PGAP1, TTC21B, CEP97, BDP1, TIGD1, CEP290, ASH1L, CLASP2, ALG10B, MINDY2, MTR, HACE1, PCM1,
ICA1L, FTO, SHPRH, ZNF382, PARGP1, MMS22L, NEK1, CEP350, ZNF236, BRWD1, USP45, TAOK1, MPHOSPH9, BLTP1, INTU, RSF1, GPR137C, ANKRD26, FER, GPALPP1, RUFY2, ZNF519, DDHD1, ANKRD36C, USP37,
PDS5B, GPATCH2L, ATRX, ZNF638, CLASP1, RO60, ZNF644, RPAP2, SENP6, KPNA5, MIB1, DDHD2, ZNF292, CASP8AP2, ANKRD36, MBD5, MYO9A, ANKRD36B, MATR3, TOGARAM1, CCP110, ALMS1, CEP170, RALGAPA1, PIAS2,
CHD9

Gene list: Spastic paraplegia-severe developmental delay-epilepsy syndrome ORPHA:464282
